Disease: Neuropsychiatric Systemic Lupus Erythematosus
Species: Homo sapiens
Database: DisGeNET, all sources
UMLS: C0752335
Class: Disease or Syndrome

Score 0.3 or more (3):
FCGR3A, FCGR3B, ITGAM

Score below 0.1, mostly text-mined (30):
AQP4 CSF2 GRIN2A GRIN2B LAMC2 SBSN ACR ALB APOH C3 CRP CX3CR1 GAPDH GRN HK1 IL6 IL10 LCN2 MOG SPP1 TLR4 TNFAIP3 TPI1 TRPC6 UCHL1
VEGFA CEBPZ TUBA1B FAM168B MIR326
